spermatogenic failure 52
Homo sapiens, GenCC gene-disease validity submissions

Identifier: MONDO:0030938

Genes (1):
- C14orf39 (chromosome 14 open reading frame 39): limited (unknown, Labcorp Genetics (formerly Invitae)) PMID:33508233 PMID:35305148
